agammaglobulinemia 6
Xenopus laevis, Alliance of Genome Resources disease annotations

An agammaglobulinemia that has material basis in homozygous mutation in the CD79B gene on chromosome 17q23.

Identifier: DOID:0081138
Synonyms: Agammaglobulinemia 6, Autosomal Recessive; AGAMMAGLOBULINEMIA, AUTOSOMAL RECESSIVE, DUE TO CD79B DEFECT; AGM6
Parent terms: is a autosomal recessive disease; is a agammaglobulinemia
Evidence codes: IEA electronic annotation

Associated genes (1):
- cd79b.L (CD79b molecule L homeolog): implicated via orthology, IEA based on CD79B (Hsa)
